Transcription factor: Nanog (Nanog homeobox) (part 1 of 5)
Species: Mus musculus
Database: TFLink, small- and large-scale evidence

Targets (17076):
Ankrd46 Ilrun Atp8b1 Foxd1 Map10 Rbl1 Chst5 Slc40a1 Dtd2 Layn Mtm1 Grpel2 Cog5 Trip12 Ccdc162 Tmem217b Snupn Armc7 Ppp2r1b Tmem217 Ercc8 Cdk14 Dll4 Chmp4b Mrps27
8030474K03Rik Slc35a3 Qrfpr Rrs1 Nek9 Rab43 Efcc1 Slc22a1 Ccdc171 Hps3 Zfp536 Scn4b Hnrnpul2 H2az2 Snip1 Spef1l Nr2e1 Cyp2j7 Akap12 T Rab27b Gcc1 Rsph6a Gm4779 Hnrnpul1
Tmem260 Lefty1 Srrd Sertm1 Sorbs2 Skida1 Arhgap20 Eras Mid1 Ormdl2 A730015C16Rik Arl14epl Zbtb47 Acot4 Cfap58 Morf4l2 Ighv1-71 Suds3 Zfp1007 Eif2ak1 Slc9d1 Ppp2ca Rin3 Or2t26 Ankrd45
Gtf2h4 Fbxo21 Trim45 Gldn Glipr1l2 Plekhm2 Slc25a17 Rlbp1 Adamts20 Ftmt Dffa Azi2 Lmcd1 Xlr3a Flt3 Piwil4 Cd46 Gabarapl1 Arpp19 Trbv23 Tasp1 Pole Dao Cept1 H6pd
Dele1 Lgals9 Intu Crhr2 Rap1gds1 Tbc1d8b Sgce Mgat2 Cdip1 Calhm5 Abcc8 Yrdc Siah2 Prlr Prr15 Jun Zfp189 Fkbp1b AW551984 Fam135b Trbj1-6 Nsun7 Arl6ip1 Coxfa4l2 Atp5f1d
Fgg Nrarp Fhad1 Calm3 Stxbp2 Fam149a Mocos Ccm2l Defb30 Or4a47 Upk1a Klhl31 Rtl6 Thbs3 Thbs1 Mme Cldn11 Tgfbr3l Ttc39c Bmal1 B3galnt2 Cenpm Ubd Rd3l Lancl1
Tsga8 Cant1 Wdr25 Gdpd2 Plscr3 Ube2d3 Wrn Ssc5d Chac2 Lrguk Pcgf2 Col9a1 Fbxl21 Bok Txnl1 Krtap10-33 Csmd1 Trhr2 Epb41l2 Klf10 Sox15 Mcts2 Ruvbl1 Chrna9 Kcnmb2
Mto1 Asap3 Tm4sf5 A030005K14Rik Stac2 Psen2 Fmr1 Cramp1 Psmg2 Asphd1 Sema4c Idh3b Mrps18c Srpk2 Pbx3 Cmtm8 Klf13 Csn1s2a Bambi Cmtm2b Tlx2 Atpaf2 Tlr5 Cald1 Wapl
Nefh Haus1 Asmt Ints11 Acat2 Nr0b1 Prnd Slc25a4 Ints2 Med15 Srebf2 Dars2 Helq Cdo1 Smim30 Exoc7 Krtap5-3 Serpinb1b Kcng3 Sntg2 Lpar2 Lect2 Hyi Lrrc59 Dnajc28
Foxo1 Sec14l1 Cdc25a Rtl5 Pygb Grwd1 Dvl3 Gm21411 Gpnmb Prkcd Casp3 Gm5134 Mettl17 Slc38a12 Ca11 Szt2 Palm Rasgrp3 Ctsf Nipa2 Elk3 Ints6l Patj Wbp4 Oxct2a
Glt6d2 Rps27 Rbbp8 3300002I08Rik Eda2r Fbxl16 Hes1 Btg1c Mlxip Chrna3 Cilp2 Yeats4 Smad3 Efnb1 Dync2li1 Sec14l3 Rps16 Nucleolin Cpeb2 Aqp7 Stub1 Klhdc8a Cops6 Golph3l Xpo1
Cul2 Blvra Pgf Kcne5 Tns4 Ankmy2 Hars2 Cdc5l Ramp3 E030018B13Rik Hlx Them7 Rps13 Sim1 Myo1f Rhobtb2 Ly6g6f Usp53 Grhl3 H2ax Msrb1 Enkd1 Shisa5 Tepsin Treh
Arfgef1 U2surp Epha8 Cimap1c Ckap2 Itgb2l Fgf21 Spry1 C1galt1 Mrpl23 Sgtb Zfp641 Tial1 Mbtps2 Rasgef1a Ly6k Spmip11 Serinc5 Rnf6 C1qtnf3 Sos1 Akap8l Crebl2 Pola1 Tm9sf3
Prr19 Prrc2c Lhpp Elp4 Dact2 Scyl2 Mis18bp1 Ptk7 Cox14 D630036H23Rik Atp13a4 Pawr Ren1 Calb2 Lsm1 Igsf8 Shroom4 Rae1 Suz12 Psrc1 Ephx3 Capzb Serpinh1 Sirt2 Gfus
Lce1i Cfap69 Flt4 Ndufc2 Uba5 Susd5 Tmem26 Nab1 Prmt2 Pabpc5 Commd1b Dlx5 Tubd1 Ndufb10 Cdc50c Nup42 Flrt1 Spty2d1 Ptprc Lrrc31 Mrpl16 Mta3 Txnrd3 Tsc22d4 Cltb
Gphn Rnf38 Cadm2 Pcbp2 Fndc4 Mt3 Ctf2 Foxp3 Siral2 Nbeal1 Avpr1b Opn1sw Ropn1 Slc19a2 Nat9 Trem3 Pigyl Wdr62 Prss40 H60c Meox2 Fsd1 Rgs21 Ermard Smc1b
Tbx5 Rassf2 Zfp663 Ssbp1 Gsk3a Trdmt1 Pdx1 Uba3 Ankrd24 Chd5 Sprr1a Cox19 Nxnl2 Cmtm3 Mpg Fanca Dctn2 Nus1 Inf2 Aebp1 Idnk Man1a Gtf2a2 Atp13a5 Ophn1
Dkk3 Prelid3a Plxnb3 Zfp972 Rbm43 Lix1l Or51f1d Wtip Fhip2a Zfp27 Hivep2 Camsap1 Krtap12-23 Mgll Arhgef10 Fam90a1b Ccdc121rt3 Pfkfb1 Mrps28 Ppp1r3g Yars2 Adck5 Plppr5 Cldn3 Snrpd2
Lnx2 Ooep Mcub Pcdhga9 Hes7 Furin Ube2j1 Acsl4 Cfp Rgs2 Erfe Abcd1 Lrp4 Zscan5b Slc6a20b Derl2 Bank1 Fitm2 Mettl8 Mybph Strada Btg3 Mroh8 Sgsm3 Gm28047
Pou5f1 Zbtb48 Cbx6 Clvs1 Lrrc3b Spr Trub1 Rnaseh2a Nox4 Spocd1 Bloc1s2 Spata13 Hoxa1 Cdk4 Hc Traj53 Acy1 Mrm2 Rapgef2 Mfap5 Spryd3 Lmx1a Piga G0s2 Araf
Cmtr1 Sf3a2 Zfp664 Dnaaf19 Tfap2d Opa3 Bora Ddit4l Rps3a1 Got1l1 Calca Dsc3 Sdhaf3 Nemf Hpse2 Ppp1r36dn Peds1 Sycp3 Ppp2r3d Csnk1g1 Usp28 Gm17190 Omt2a Nsf P3h4
Haus8 Siglecg Pef1 Magea14 Tmem59 Srp68 Stk33 Taf11 Papss2 Tmem14c Ikzf5 Pigp Pibf1 Ncoa5 Palld Sppl2b Nuak1 Fahd1 Zc3hav1l Cybb Atg2a B230104I21Rik Higd1c Rundc3b Hdac9
Nlrp4a Tasor2 Tmem220 Cep126 Fbxo33 Dph7 Hmx1 Pxmp2 Tedc1 Phf1 Prickle2 Ankef1 Cux1 Mmadhc Gng12 Zfp74 Epo Ccng2 Pigq Mucl1 Adam8 Sephs2 Spag16 Zfp811 Eef1e1
Plp2 Galnt18 Slc25a23 Anxa8 Sdf2l1 Lrp11 Spef2 Cimap3 Neil2 Gtpbp3 U2af1l4 Zfp36l3 Gpx1 Hmx3 Tmem97 Ntn5 Pphln1 Izumo1r Bub1b Txlnb Cys1 Sumf2 Gtf2f1 Gbe1 Krtap10-4
Cyth4 Samd1 4930595D18Rik Lonrf2 Tipin Cask Map3k7cl Pik3cb Gm42715 Zbtb41 Nalf1 Lgi4 Gypa Flvcr2 Lmf1 Trappc3l Crim1 Ttc32 AU040320 Lin7b Zg16 Cdcp1 Dpep1 Tyr Rnf170
Usp37 Arglu1 Plin1 Prps1l3 Morc1 Cfap144 Dydc1 Nkap Timm50 Wnt7a Dap3 Ttc24 Smim3 Eral1 Lonrf1 Kif22 Os9 Mrpl10 Rcl1 Ubap1 Mosmo Arid4a Srsf9 Dip2a Lsg1
Sorcs2 Pacs2 Ccdc33 Ints14 Mxi1 Gabbr1 Ncoa1 Entpd8 Kifap3 Clca3a2 Arl4a Yju2 Rasd1 U2af2 Gipr Sptlc1 Fndc3b Cggbp1 Rnf144a Stimate Xpo4 Nrp1 Adra1a Rpl18 Gm10563
Ppm1f Slc35d2 Bard1 Rprd1a Cfap91 Ap2m1 Sh3gl2 Mcmbp Rnf11 Kdm1b Blm Cdk7 Csn1s1 Rpl36a Crnn Cdca2 Gbp5 Ddx1 Tsacc Vps13d Prpf4b Ly9 Kbtbd11 Ttc14 Tmx4
Wnt7b Abcc6 Mtf1 Cyp51 Cep78 Kif2a Rgs9 Ccdc8 Gmip Acap1 Slc6a6 Pom121l2 Pon3 Gclm Or6c66b Rabepk 2310057M21Rik Zfp985 Orai3 Cx3cr1 Ppp1r15b Gsap Dync1i2 Ccdc186 Dhcr24
Cadps Cnih4 Krtdap Ptchd3 Ero1b Robo3 Maoa Ido2 Paqr9 Scrn3 Arf6 LTO1 Mmp15 Csrp3 Rgmb Ap1s3 Numb Camk1g Nudt5 Glrx3 Ttc6 Sirpa Foxl3 Mpv17l2 Erbin
Ppp1r16a Gmpr Rgs8 Foxi3 Rps6 Ptpn11 Mphosph9 Rhebl1 Fhdc1 Gtpbp1 Apoa5 Gast Usp25 Pprc1 Mccc1 Klhl7 Srcin1 Slc4a7 Blnk Usp24 Afg2a Spryd4 Surf1 Gatad2a Rab21
Cdk9 Baz1a Iglc2 Ebp Ttpal Wipf3 Glra3 Tor4a Vopp1 Plagl1 Marchf11 Afdn Adra2b Gk Cdh15 Fxr1 Dlx2 Ttc3 Glt8d2 Terf2 Shd Trim43b AU041133 Rmc1 Azin2
Dr1 Tsr2 Trim34a Aim2 Arnt Arf1 Idua Ppfia1 Mcm3ap Cspg5 Polrmt Clec2m Inppl1 Eed Zfp458 Alpk3 Defb3 Ddi2 Adamtsl5 Myh6 Gabrr2 Rbmxl1 Atp5mc2 Angptl1 Rrp36
Psmd2 Ror1 Pdlim3 Nedd9 Foxq1 Klhl11 Tsr3 Aph1c Gm10392 F10 Xntrpc Pax3 Gm28041 Ncstn Colec10 Smurf2 Ms4a13 Nr1d2 Dna2 Cd1d1 Polr2l Glmp Lgals12 Gm27027 Gabpa
Rbm38 Jph2 Dop1b Trim12a Xpc Kcnk3 Rreb1 Fibp Anks3 Ptgis Ssh1 Tmem235 Sir2l1 Pex5 Milr1 Vwde Rap2a Rgs12 Acadm Pcdhga10 Mcoln1 Mroh2a Saraf Tnk2 Bicdl1
Ptpa Kcng4 Usp47 Hnf4a Sar1b Dact3 Pnpla8 Abt1 Nbea Krtap2-22 Actg2 Bnip2 Cdk2ap2 Cdc42ep3 Slc25a1 Sox21 Krt39 Gapdh Gamt Rpp25l Lsm11 Tln1 Ube2q1 Krabd5 C1ra
Spag17 Ikbkb Ccdc91 Ankrd66 Park7 Ankrd53 Scara3 Ddx27 Padi2 Zfp975 Zfp113 Eef1b2 Tmem161a Nudt6 Dnah8 Asb3 Pfdn4 Dusp14 Tekt3 Cd300c Lin7c H2-Q7 Nbas Mc4r Pcca
Gcg Ppp1r11 BB014433 Yme1l1 Fam135a Vcan Rnf34 Frem1 Nap1l4 Igf1r Icos Kcnip1 Nusap1 Tpmt Prdm11 Dcdc2a Kif17 Gm5089 S100a13 Pcdhac2 Wfdc12 Zfp112 Nnmt Frmd6 Sigmar1
Syne4 Gtf3c2 Tekt2 Cuedc1 Slc39a11 Mef2c Sstr1 H1f2 Vma12 Tmem178 Rnf44 Ccnt1 Gga1 Ggt6 Nt5c1a Smim10l2a Malsu1 Nabp2 Rabep1 Xdh A230052G05Rik Tgm7 Nova1 Evi2a Septin7
Rhoh Smim35 Stxbp5l Rerg Bcl7b Zfp655 Il10ra Qpctl S100a16 Mnmip1 Hsd17b2 Pradc1 Supt20 Crygf Cmklr1 Snx12 Mrap2 Egf S100a6 Mamld1 Atp5f1b Nsmce4a Psmb9 Npc1l1 Scrt1
Lpin1 Wfdc6b Sik1 Zfp809 Fgf8 Cep295 Fam229a Pcdhgc3 Chchd3 Zfp932 Rap1b Necab2 Sem1 Gpr101 Adra1d Bpifa1 Nt5c3 Tspo2 Cab39 Bhlhe40 Il31ra Hmgxb4 Sgsh Hacl1 Msx3
Procr Snapc5 Slc6a11 Coq8b Tomm22 Hhex Tmc6 Sp5 S100a14 Sirt1 Gm28434 Rufy2 Tnnc2 Toporsl Urod Nav1 Crct1 Mx2 Hnrnpl Dhx32 Znrf1 Mon1a Slc26a2 Alkbh4 Dact1
Hopx Ghrhr Prkag2 Fa2h Or8k33 Chek2 Rpap3 Mtnd1 Elavl2 Pkd1l3 Cep55 Calml3 Ubfd1 Usp1 Slc5a4b Lta4h Rhpn1 Prss21 Prps2 Chgb Tcf15 Slc39a9 Fstl5 Tmem185a Dmrt3
Foxm1 Gm14443 Zbed6 Pstpip2 Tmem19 Zdhhc24 Slc15a4 Srpx2 Pou2f2 Zfp945 Hspbp1 B3gnt5 Stpg3 Rhot1 Niban1 Rabgap1l Dnm1l Fah Slc30a1 Def6 Crisp2 Dnaaf1 Tlk1 Arhgap44 Duxf3
Slc35c1 Psmd6 1700109H08Rik 2410002F23Rik Agfg1 Rbm47 Adamts5 Tmpo Cnot4 Fis1 Dnm3 Gps2 Zfp36l1 Dusp8 Aplp2 Dhrs7c Naglu Aldh1l1 Otop3 Dock11 9530068E07Rik Ddx24 Mapkap1 Atp6v1g2 Msx1
4930519G04Rik Thap2 Mast3 Mrpl36 Amdhd2 Taf10 Ncaph2 Slc44a2 Arl14ep Rhbdf1 Diablo Tarm1 Emc3 Cd33 Prkca Crygd Fut10 BC024139 Ndrg3 Epha10 Gnai2 Trnau1ap Gtf3c3 Smdt1 Slc50a1
Pcp2 Tmcc1 Slc16a3 Mthfd2 Unc5a Tet3 Etnppl Npw Sobp Ninj2 Kcnk6 Slco3a1 Piezo2 Kmo Crybg1 Rbms1 Micu1 Metap1d Efcab10 Slc25a44 Sntb2 Tafa4 Zscan30 Ribc1 Ncoa4
Vsx2 C9 Cd3g Tab2 Saxo6 Mmrn1 Wasf2 Uxt Rap1a Zbtb12 Zfp947 Ak1 Abhd4 Muc5b Iho1 Gabrb3 Map3k14 Znrf3 Dusp5 Tbata Gm14401 Izumo1 Dnaja4 Ppp2r5a Map3k7
Btg2 Zfat Pkib Coprs Pts Rai2 Actr8 Pax8 Inpp4a Krt80 Mrps12 Defb34 Chic1 Egln3 Cyp4f39 Hpd Ezr Timeless Id4 Rnf167 Cdc23 Spata31d1b Igfbp1 Tspan33 Tmbim4
Glp1r Trim43c Arap2 Dmp1 Isoc2b Neurl4 Sec24c Snrpa Fermt2 9230106D20Rik Ramacl Epm2a Pi4k2b Snx4 Wnt11 Ermn St3gal6 Stk25 Gpr68 Gdf6 Ykt6 Tmem274 Plpp4 Il13 Pde6d
Por Tspan7 Osbpl11 Itpka Dusp1 Brcc3 Tmem35b Phyh Pole3 Fkbp1a Atp6v1f Arid2 Zmynd19 Efemp1 Zfp386 Tmem219 Hoxc11 Sectm1b Nfyc Ndufa13 Fstl4 Adh6b Triml2 Brd8 Crlf3
Ulk3 Dhrs2 Gm28042 D030025P21Rik Tbk1 Zfp638 Pkp4 Taf5l Zfp397 Sec22a Sh3yl1 2610008E11Rik Taf7l2 Aldh4a1 Rpusd4 Atp2b4 Grcc10 Smc1a Gfer Clic4 Jag1 Taf1b Ms4a10 Dtnbp1 Ackr2
Ahcyl1 Gm28043 Adar Tmod1 Ttbk1 Pax2 Gucy2c Mkx Sall4 Tcn2 Arsj Anapc13 Armcx6 Gmeb1 Dlx6 Klk1b11 Igkv4-50 Ctxn2 Sox6 Ppip5k2 Smim8 Bco1 Szrd1 Rela Tenm1
Crym Gpr27 Catsper2 Lpcat1 Pram1 Rif1 Pnp Pick1 Rad21 Dapk1 Klrb1b Artn Cnr1 Atic Trim54 Wfdc1 Kdm5c E4f1 Abca17 Fbxo41 Rlim Eri2 Epb41l4b Poll Vcf1
Zcchc9 Pop5 Camk1 Adgrf5 Omg Figla Tlcd3b Cst5 Crtam Brat1 Gm9978 Snrpb2 Zfp40 Rpp40 Cfl2 Mfap1b Pramel7 Tex13b Arhgef25 Zcchc14 Nup54 Ptpn4 Vwa8 Lyve1 Cldn23
Zbtb32 Trhr Snx29 Gm9918 Rbpjl Slc25a43 Taok2 Trip10 Cep170b Smg8 Ms4a4d Plxnd1 Adam26b Atxn7l2 Znrf2 Klf4 Gm6899 Art4 Cdca7l Prkcq 1700020N01Rik Brf1 Eif5b Cryab Rtn2
AI854703 Inka1 Gemin2 Secisbp2l Fto Set Shc3 Ly6g6c Txndc16 H2-D1 Gm10945 Dppa2 Slc38a3 Cltc Mylk2 Bap1 Dmrtb1 Vkorc1 Dcaf10 Fam161a Elovl7 Pnpla7 Pcsk2 Rad54l Ppp2r5b
Stag2 Jcad Uri1 Uhmk1 Ddit3 Slc25a18 Stil Rab26 Ptchd4 Tmem33 Rab13 Myrf Tmed3 Lrrc73 Dhdh Angptl4 Vps50 Gatad2b Rgsl1 Npm3 Mon1b Kctd18 Mcmdc2 Mcur1 Tenm3
Atp6v1d Rpl12 Sis Phex Mpv17l 4930470P17Rik Gm3667 Cd320 Tent4b Gje1 Cpped1 Ikbip Cidea Spice1 Srsf10 Cpne3 Abhd8 Hsd17b10 Spin2d Dnajc16 Cfap45 Dnase2a Gpr39 Btnl9 Rccd1
Rpl14 Jtb Abcf3 Sh3rf2 Fgf13 Smim11 Ppil3 Tmem63b Egflam Obp2b Phyhip Scgb1c1 Pin4 Dctpp1 Cavin1 Lbhd1 8030441M13Rik Rhou Tmprss6 Popdc2 Polr1has Sbno1 Rfx6 Nsmaf Dcaf12l1
Cisd2 Sucla2 Sox7 Zfp954 Acnat2 Zp2 Lyrm7 Vsig1 Crispld2 H2ac13 Usp4 Zfp281 Pdcl3 Bltp3a L3mbtl4 Skor1 Rngtt Krt20 Cfap54 Hal Aire Prpf39 Zfp207 Snrk Emb
C1ql1 Ss18l1 AI182371 Pcbp1 Dtwd1 Frg2f1 Chmp7 Ctsc Dzank1 Nadk Insl6 Ddhd2 Chrna1 Cfap97 Rps3 Zpr1 Rnase4 Fdft1 Herc6 Aqp3 Or2a25 Tgm4 Spz1 Ccdc80 6430550D23Rik
Selenop Prkar2a Kif1b Fam3c Arpc1a Rassf10 Rnf213 Cd276 Rhno1 Rgs5 Rab3il1 Cflar Wdr19 Cyp4f18 Suv39h2 Cdc25c Stag1 Lsm10 Rtkn Syp Rasa4 Pex14 Ppil4 Ccdc157 Coasy
Sesn3 Lactbl1 Rpl10a Wnt1 Pcdhb3 Itga2b Rnf208 Kiz Cfap53 Ubqln1 Ttc4 Trim32 Clic5 Robo2 Ccdc28a Selplg Cacng5 Cyp2ab1 Gnl1 Ets1 Tecta Trh Drc12 Catsper3 Ppp1ca
Tmem101 Nxpe4 Psmb3 Dhx36 Clspn Celf1 Cetn3 Adamts19 Zpbp2 Snx18 Usp8 Trp53 Recql5 Setd5 Slc22a23 Mageh1 Calcb Rhbdl3 Npc2 Glb1l She Ccdc175 Il2ra Alg10 Gid4
Zscan10 Rpgrip1 Gm10974 Sncaip Cdc40 Arx Hscb Gna15 Phyhipl Krt23 Ppp1r16b Atp2a3 Ms4a5 Smarcal1 Drd1 Dhx38 Tyms Bod1l Zbtb4 Bdkrb2 Chst2 Fchsd1 Smyd2 Gpt2 Ppt2
Pinx1 Slc6a17 Tmem278 Nrg4 Nop14 Chrna4 Bicd2 Cpne9 Orc6 Htr5a Lbx1 Macir Slc27a5 Tcaf2 Inpp4b Slc30a2 Mmp21 Nrxn2 Fbh1 Krtap31-2 Serpina5 Foxi2 Gnpat Fbxo10 Actr1b
Slc4a3 Borcs8 Gm20537 Fbxo39 Hook1 Ahcy Gabra4 Kif5b B4galnt1 Rfc2 Barx1 Pla2g4f Rhof Stkld1 Fam47e Rasal1 Cyp4v3 Mov10 Ptprg Serpina1f Arhgap6 Csnk1g3 Rasgrp1 Lgr4 Tmem43
Drc11 Klc4 Wfs1 Garin4 Dnajc5b Pgap3 Siae Sectm1a Ncapd2 Slk Wfdc8 Tanc1 Cradd Col20a1 Fus Ccdc50 Hnrnpdl Dennd2a Ptpn14 Spata31 Dnah7a Lypd1 H2-K1 Bcl3 Erich3
Fbrsl1 Gcm2 Peli1 Pfkm Cbr3 Ssrp1 Dnajc1 Nlrp10 Kcnd2 Ggps1 Grm6 Cap2 Cbx7 Bcor Rhod Tbp Ldlrad4 Agtr1a Fbxo32 Sebox Pfn2 Pycard Tfap2e Spata46 Slamf6
Gm5113 Myo5b Gper1 Gripap1 Tinf2 Canx Shcbp1l Ankrd42 Ovgp1 Yes1 Slc36a1 Gm10283 Ndn Slc17a7 Gemin5 Abca14 Slc16a9 Zfp563 Tprkb Gm1123 Plscr1 Arhgdia Loxl4 Kctd17 Tgm5
Tnni1 Oacyl Chrnb2 Map6 Mab21l3 Casq2 Tanc2 Trpv6 Sptb Sufu Cpt1c Kcnj2 Slc41a3 Zfp488 Trp53bp2 H2bc3 Rps17 Eid1 Strap Sirpd Enpep Thyn1 Slc35b4 Eif4ebp2 Ankrd39
Tll2 Heatr4 Zfp384 Itpr2 AA986860 Trim65 Xlr5a Impa1 Pnpla2 Cmc1 Pde8a Ino80e Gask1a Capn7 Adamtsl3 Prr29 Ankrd26 Bdh2 Nudt19 Irf5 Fam236d Metap2 Rims1 Cntnap5a Ywhae
Nup37 Rb1 Niban3 Slc35f1 Insyn1 Gm8369 Snx20 Dnajb4 Krtap5-5 Mtfr2 Krtap21-1 Krtap10-31 Or2d4 Col6a4 Wdr45 Gm3558 Sapcd2 Trim71 Apbb1ip Lamp1 Prpsap2 Renbp Garnl3 Tspyl5 Kcna10
P2rx7 Zfp808 Ccl22 Zyx Xbp1 Cox11 Khdc1c Cfap52 Shisal2a H13 Cop1 Mindy2 Kcp Agpat2 Atf6b Gmfb Lbr Nrsn1 Atp5mg Hspa13 Slc46a3 Pnpla5 Nmnat1 Ifna16 Tex9
Medag Rad17 Tor1aip1 Igflr1 Prkcb Ang Sprr2a1 Fam120b Pebp1 Kiaa0895 Spdye4a Tns1 Atp2c2 Cdca7 Krt12 Fbxw8 H1f5 Fignl1 Misp Nlk Stat3 Hadhb Ak5 Susd3 Tuba1b
Magi2 Rab37 Fastkd1 Ccdc148 Cib4 Gng3 Kat2b Fech Yipf1 Lratd1 Ovca2 Cyb5r3 Gtf2b Mrpl44 Bptf Stoml2 Slfn9 Gm10198 Saxo2 Naa20 Iscu Atg4b Ndufaf3 A330017A19Rik Tmem232
2010106E10Rik Atad2b Agap1 Obi1 Selenow A530084C06Rik Naa40 Radil Olig3 Aff2 Grifin Fbxw10 Bltp3b Mybl2 Dock5 Trp73 Ubap1l Folh1 Nol4 Zcchc4 4930503B20Rik Muc2 Col14a1 Ppp4r2 Rab5c
Scg3 Bccip Arv1 Castor1 Rexo2 Tet1 Sp9 Cenpn Bcl9l Pcgf1 Lrrn2 Gm3625 Slc38a11 Cartpt Gnl3 Chrnb3 Ttc39a Gm10428 Syt6 Sec22b Skic8 Vmp1 Bud23 Trim40 Lyrm1
Vash2 Miip Higd1a Ldhb Ier3ip1 Inava Oas3 Mrps26 Stmn1 Cdc25b Trpm7 Lrrc75a Dio2 Col26a1 Vwa3a Dclk2 Tube1 Traj45 Rpgr Cgnl1 Tox Ddx60 Tmc5 Rpa3 Rab5b
Lonp2 Tmem214 Anapc11 Krtap10-29 Wdr27 Mgme1 Trpc3 Card19 Cxcl5 Slc25a42 Maip1 Wdr41 Serpina3j Plk5 Adtrp Plk2 Rrm2 Trpc4ap Prmt3 Gm10782 Tbpl2 Dgkh Ubox5 Ap1g1 Gbp4
Sack1e Ptpn23 F2 Smarcd1 H2bc9 Igsf9b Mxd4 Irx6 St6galnac2 Tac4 Rnf111 Ptpn9 Kdm6a Mrpl2 Ndufv3 Gprasp3 Barhl1 P4ha2 Uggt1 Efhd2 Hoxd9 Faxc Zfp92 Slc35f2 Sgpp2
Mia3 Klhl26 Xab2 Ddx21 Phf5a Susd1 Hadh Kdm8 Vegfc Mcc Olfm4 Rock2 Pals2 Coch Tssk3 Btbd8 Zfand4 Ddah1 Zfp541 Strip2 Med28 Pllp Or9k2 Ubxn8 Lrrtm2
Efcab6 Kif21a Dcaf7 Mgp E030025P04Rik Tex54 Gm20390 Ptcd1 Thap12 Pigl Tle4 Gm21985 Stx5a Cdkl2 Acd Aldh16a1 Atg10 Arsa Dmrta2 Btf3 Zbtb45 Camkk2 Mex3c Parp16 Ppp1r2
Rbm44 Ldb3 Scarb1 Itga11 Mrgpre Ubald2 Styxl2 4933428G20Rik Sec63 Bcas2 Col10a1 Zfp592 Cubn Or2f1b Dnah7c Lrrfip2 Rbm20 Sh2b2 Mfsd6l Ptprb Asns Rnf125 Trbv13-2 Zmym4 Fam162a
Zfp623 Angptl2 Galns Mt4 Scnm1 Myom2 Irx2 Tceal7 Klhdc1 Rab2b Ccdc182 Ptpn21 Chd6 Mypop Akap11 Raph1 Igfbp2 Gm14305 Cdkn2aip Ermap Pgbd5 Pde8b Spi1 Sell Ccdc177
Usp26 Pnma1 Zfp239 Cfap161 Shroom3 Gipc1 Gm5475 Hspb2 Atf3 Btbd17 Agk Cd82 Vps26b Ccdc158 Lingo3 Fabp5 Ube2r2 Fezf1 Nptx1 Sema3f Ppcdc Rfx4 Olfm3 Cep250 Fbxl3
Stxbp3 Krt13 Zfp456 Cwc22 Krtap2-20 Rflna Mcm10 Dnase1l2 Mpped1 Prdx2 Hp Ctsb Il23a Atp12a Tmem185b Pabpc1l H2ac10 Jaml Kmt5a Gm7324 Foxj3 Timp2 Erlin2 Vps37b Faah
Arhgap17 Arpp21 Surf4 Trim43a Usp39 Fbxo30 Plpp6 Cdh11 Zfp747 Pars2 Ccer1 Cops8 H2ac4 Sh2b3 Sirt3 Hectd3 Entr1 Cfap77 Ulk1 Thnsl1 Cish Dnajc27 Fam72a Rgs6 Usp45
Usp31 Zfp597 Glce Cwf19l2 Med31 Gfap Rusf1 Psg29 Cnrip1 Prkag3 Dse Pcx Gfod1 Rps6kb2 Kifc3 H2ac8 Nkx2-2 Ptprz1 Ap5b1 Hectd4 Klhl8 Ttc39b Ccnd2 Dtymk Slc6a2
Cebpe Cmip Lpar1 5730522E02Rik Lama4 Rcc1l Slc23a4 Hycc1 Dgka Sgms2 Adamts4 Kcna4 Taco1 Bbs12 Syngr4 Prss54 Nt5c Pdia4 Zfp747l1 Ltv1 Stpg2 Rab39a Rab5if Zc3h12b Cpsf2
Ralgapa2 Gpc1 Atp8b5 Tada2b Lcn9 Cep120 Efnb2 Tex261 Snx25 Arhgap1 Rora Ace Vav3 Rbfa Tcf3 Ss18l2 Usp42 Cnksr1 Lrrtm3 Nckap1 Bmpr1a Eif2ak4 Prpf19 Adgrb2 Tmem204
Slc60a2a Amigo2 Togaram1 Gabbr2 Rest Mfap4 Psmd8 Cacna1g H2ac12 Hibch Kyat1 BC024978 Cpne1 Mecp2 Plekhf2 Tmem176b Itga2 Rnase2b Tmem236 Cdk5r2 Tubb2a Rims3 Brip1 Ocstamp Exoc6
Ctns Usp2 Snx2 Gys2 Bloc1s4 L2hgdh Tagln3 Mocs2 Gm21972 Snorc Rbbp9 Rarb Bspry Gcnt7 Trnp1 Kctd8 Traj27 Ghitm Amz2 Commd6 Trbv12-1 Ccdc85a Otop2 Tex46 Ccdc93
Uchl4 Mroh6 Ankdd1b Evx1 Stim2 Elp1 Samd12 Cstdc1 Klk1b27 Lnpk G6pdx Cnnm1 Spin1 Cd83 Zfp810 Tns3 Foxr1 Ripply1 Helt Gm10800 Frmd5 Nefm Ankrd60 Mrpl15 Cyba
Pdcd4 Star Alox5 Arl4c Dnajb8 Scn4a Itpk1 Usp29 Psme1 Atp8b3 Rlf Zfp933 Rsrc1 Ank3 Cacng6 Fam98b Apcdd1 Lrrc72 Mettl25 Cpsf7 Acrv1 Ghsr Gpr6 Ubqln2 Gpbp1l1
Dcaf12 Hsd17b3 Arel1 Tmem259 9430069I07Rik Gorasp2 Riok1 Hspe1 Pum2 Pik3cd Fbxo15 Nfkb1 Actl6a Catspere2 Vcpkmt Cyct Ermardl2 Smndc1 Myoz1 Pnrc2 Phf3 Ndufb8 Slc33a1 Krt24 Psg23
Scyl3 Slc30a5 Adcy8 Nol3 Syn2 Coa3 Tmem208 Ccdc25 Scml2 Shisal1 Kcnj14 Smpd2 Syt13 Hlcs Or4c3d Abl2 Samd10 Plagl2 Trim30b Pgc Gm4922 Pramel31 Pls1 Mcam Col27a1
Itpkc Bglap Hnf1a Nlrp6 Golim4 Fzd1 Cmpk2 Ccn3 Xpnpep3 Epn1 Spock2 Svbp Sart1 Prune1 Yjefn3 Gm20683 Carmil1 Wfdc10 Alx4 Enkur Lyplal1 Slc12a1 Xrcc4 Fam13c Malt1
Trim35 Mecom Wdr73 Paqr5 Zmat3 Fxyd2 Slc10a1 Galr2 Supt3 Parvg Fes Topaz1 Mycl Rnf135 Nr4a2 Adck2 Upp2 Pgs1 Flnc Abhd17b Gm13278 Sprn Snx13 Myl12b Vti1a
Fancc Zfp768 Ppp1r12c Sar1a Ccdc9 Nln Sv2b Fbln7 Chl1 Dkk2 H4c1 Zfp580 Mtres1 Arid5a Nos1ap N4bp1 Cfap298 Pcbp3 Hoxa3 Hsfy2 Ric8a Scpppq1 Pxdn Klhdc4 Ankrd22
Rimbp2 Mpdz D7Ertd443e Hdac7 Pole2 R3hdm1 Zswim7 Dzip3 Ift172 Src Tex48 Clip2 Col4a5 S100b Rbm33 Pla2g2d D630044L22Rik Ankrd11 Slc38a10 Tuba4a Slc35g3 1700025C18Rik Gm6034 Pdgfc Tpcn2
Agbl3 Gm14418 Mrpl58 Cog7 Fgfbp1 Clec4a1 Tlr2 Klk1b26 Nacc2 Cyp39a1 Arpc1b Il1rl1 Sall3 Lrrk1 Tedc2 Mrtfa Ulbp1 Rbpms Ldah Wdr83os Ar Cd44 Myef2 Odad3 Gpihbp1
Homer3 Mapkbp1 Ppif Natd1 Ahrr Cpne4 Prrg4 Fntb Ubl4a Rps23rg1 Gfpt1 Tspyl1 Gcsh Gm17387 Card11 Pld1 Cse1l Dll3 Vav1 Nono Pip4k2b Setd2 Cripto Inka2 Ifi203
Cnga1 Reg3g Gm26938 Tmem106c Rhbdd3 Catsperz A130057D12Rik Dus4l Gstm7 Tmem47 Ccdc178 Tcl1 Zfyve21 Brwd1 Hebp2 Lipt2 Slc44a5 Ccer2 Cpm Zmym5 Htr7 Atp5mk Egfl6 Styxl1 Zfp788
Bmper Gltp R3hdml Pdcd6 Fcer1g Vax2 Cox7a2 Isl1 Eif1b Ap1b1 Xrcc2 Lmo2 Tmco6 Tmem221 Rps28 Galnt12 Krt19 Qtman Atn1 Snap91 Ngef Pcdhgc4 Ttll6 Kcnj10 Acer2
C2cd4d Col4a3 Gm26965 Mtus1 Raet1e Cetn4 Shisa6 Ddx41 Krtap3-1 Gm37389 Prss48 Rbm7 Itpkb Heatr5b Ddx51 Mat2b Psmb7 Prorsd1 Nsg2 Acaa1a Fam124a Nip7 Tada3 Timp3 Gan
Spink13 Prokr2 Prpf4 Pdhx Ptges2 Pcdhac1 Atp6v1b2 Grid1 Kctd20 Mns1 Axdnd1 Enpp6 Sp110 Magee1 Ccr5 Or8s2 Lrrc42 Nipsnap2 Mgam Insig1 Lman2l Ampd3 Cdc16 Ccdc63 Ccdc86
Casr Cracdl Ikbke Dmc1 2010109A12Rik Tbc1d31 Atp1a3 Megf11 Gcsam Prcc Kcnd1 Nrg3 Nudcd1 Rnf180 Gata6 Rfx3 Cck Coa4 Lemd1 Gcgr Abcb7 Tas2r125 9330161L09Rik Serac1 Vwf
Ptges3l Dmac2 Fabp12 Tcf24 Skint5 Limk2 Itprid2 Limd1 Dhx33 Ptprj Fcrla Comtd1 Tox3 Actb Atp6v1g3 Arhgef11 Krt76 D330020A13Rik Slc22a20 Gpatch4 Slc16a14 Rfk Tmem109 Rpusd1 Tnrc6a
Orai2 Naa16 Rpl21 Rab42 Dag1 Pilrb1 Hes5 2210418O10Rik Nme4 Prps1 Ythdf1 Tifa Zbtb5 Il17rd Tbc1d1 Slc66a3 Eif3g G3bp1 Hdac1 Ptrhd1 Rab10 Cmtm6 F830045P16Rik Hsd3b6 Mc3r
Sphk2 Morc2a Fuom Dnal4 Nrxn3 Rpp25 Zc2hc1a Gss Stard10 Caskin1 Eva1c Anapc4 Gli2 Cops7b Slc48a1 Ube2b Nek5 St18 Miga2 Or8b1b Pgrmc1 Prpf38a Psap Cdc73 Ranbp1
Mtor Il4 Taar6 Psmd4 Best2 Pou2f1 Slirp Fxyd6 Aatf Emc2 F13b Trabd Mrps18a Klhl17 Traf5 Slc30a7 Ipo4 Coro7 Or8b46 Rrp15 Mymk Rab32 Prlhr Dohh Shc2
Wdr7 Kifc1 Pbrm1 Lrriq4 Ppp1r36 Eno1 Ppp2r2b Mrpl39 Neb Cldn9 Hephl1 Nr2c2 Slc15a1 Dnase1l1 Phactr4 Parp4 Gprc5d Nipsnap3a Cox7a2l Atp9b Usp17le Pwwp2a Pus3 Skp2 Sugct
Txn1 Gnpda1 Iars1 Ifitm1 Nsun2 Arsg AK157302 Nlrp3 Prkdc Slc15a2 Ffar2 Dgkq Rpl41 Hoxd13 Sult5a1 Eif2s1 Naga 1700025B11Rik Stradb Stx6 Ifnar1 Cops4 Slc17a9 C3 Twsg1
Cdhr4 Il1rl2 Cops3 C1qtnf4 Tacc2 Trim25 Mbtps1 Sgo2b Donson Bbs9 Tmem87a Nopchap1 Gstm1 Cox6b2 Zfp944 Aqp9 Gpatch11 Isoc2a Ints1 Cyp46a1 Ccn1 Evc Gm10295 Tmem120a Nuggc
Slc2a12 Dnase1l3 Tapbpl Gm5447 Csta2 Cd99l2 Spaca7 Sec62 Taf4 Def8 Cd164 Eya4 Tk1 Ca5b Rogdi Sec13 Krt10 Aip Npas1 Eml3 C8g Rragb Pdia2 Cyp2r1 Ptar1
P2rx1 Nacc1 Lrrc4c Vrk3 Map3k4 Mfhas1 Sfxn5 Tex14 Zcchc18 Patl1 Lsm14a Neto1 Psg16 Naa10 Gars1 Ece2 Ddx18 Rnf126 Ngf Fgd1 Ppp1r14c Tent5a Aldh3a2 Ca12 Cdon
Gtf2a1 Gm17349 Aplf Ptprq R3hdm4 Tex15 Igfbpl1 Mterf4 Tigd3 Tgfb1i1 Htra3 4930579F01Rik Rangap1 Gm1587 Syt10 Six5 Erp44 Snx19 Pak5 Immt Sertad1 Npffr2 Xylt2 Marcks Bdh1
Zfp14 Gm12117 Rpl31 Scaf11 Elf2 Tle1 Lin9 Rbm12b2 Tspear Slc25a27 Ncald Cyp2j6 Wdr64 Klhl28 Matk Dpm3 Tgif2 Adamts14 Stra6l Ltbp2 Kcnc3 Ifi47 Ocel1 Scn1a Cetn2
Immp2l Ufm1 Aagab Mei1 Doc2b Slc9a9 Ipmk Atg16l1 Bfsp1 Selp St8sia5 Bmp4 Fev Fads6 Kank3 Lpar5 Cad Ppox Il1r1 Serpinb9d Tut7 Zfp708 Lars2 Gopc Slc68a2
Srl Srms B4galnt4 Ass1 Adck1 Rims2 Cyp26a1 Oxgr1 Edem2 Cemip Hyal3 Ola1 Snx24 Flt3l Kcnk5 Egfl7 Lrrc18 Mrps22 Actrt3 Hdac11 Wnk1 Mansc1 Gpi1 Arhgap24 Rcc2
Trpt1 Klhdc8b Cytl1 Them5 Ppp1r12b Has1 Mamdc2 Abhd16b Esam Rplp2 Cdc37 Dusp4 Slc1a6 Reep5 Vipr1 Rps6ka3 Fam171a2 Gm10521 Mutyh Creld1 Rtel1 Spata24 Ripk1 Sqstm1 Syn3
Letm2 Prkcg Col16a1 Siah3 Itgb6 Entpd3 Ppie Hpse Tspo Atoh7 Tmem126a Ppargc1b Col18a1 Per1 Eprs1 Mtco1 Ncapg2 Frmpd3 Cpa4 Nkiras1 Polq Ccn4 Pkp1 Zfp407 Mlh1
Vapb Klhl13 Gatd1 Gm49948 Ppbp Ccdc117 1700001K19Rik Cntn1 Csnk2a2 Ascc2 Pcsk6 Dll1 Nyap1 Vmn2r27 Ear1 Vmn1r65 Cdc45 Rbm22 Dnajc19 Capn15 Arsb Rps15 Arhgef9 Treml1 Gm10135
Zc3hav1 Atp13a3 Ccsap Tmem229b Pyurf Zbtb8os Nup153 Ly75 Grip1 Vwa5a Pik3r4 Adgrg3 Ccnb3 Rxfp4 Fam221a Cstf1 Gtpbp10 Mynn Hsd17b11 Mib2 Scg2 Plekha2 Agrn 1700122O11Rik Slc23a1
Pdk2 Zfp106 Or10ad1b Atp1b1 Ppp6r2 Lmntd1 Elmo3 Baiap3 Fbln2 Mtg1 Tacc1 Pcgf5 Slc38a2 Hrh4 Chd3 Srgap3 Tbc1d24 Ralgps2 Olfm1 Hsh2d Pnpo Hic1 Shq1 Vps37a Ddx39a
Vmn1r87 Wls Eif2s3y Crabp2 Abca5 Ppp1r10 Fimp1 Cd48 Grin2b Gm10577 Fam20a Slco4a1 Ngly1 Cyp4b1 Kif1a Itgb7 Mtap Itm2b Gm17087 Inpp1 Nup88 Pkn3 Col5a3 Mx1 Nek2
Cdhr18 Doc2g Ppm1m Eif6 Sh3bp5 Garin5b Zdhhc22 Tnfsf14 Myrip Rit2 Tmc3 Washc4 Pcnx2 Dbx1 Slc23a2 Srsf1 Sgca Cabcoco1 Ano7 Gne Arl14 Arih2 Hgs Fbxo42 BC051142
Ppa2 Ccnj Kcnb1 Timm22 Ms4a12 Gon7 Xlr3c Ptpn12 Pcdh10 Kif26a Or8g26 Ccdc159 Jph4 Arhgap8 Dach2 Vps72 Agap3 Ndufa5 Mus81 Ripply2 Celf5 Acss1 Naa80 Slit3 Arfrp1
Bivm Zdhhc21 Raet1d Cd300lf Mylk3 Cnmd Mip Mrps7 Sh3kbp1 Nphs1 Col19a1 Rbm10 Mtf2 Sdk2 Cert1 Glra2 Vipas39 A430033K04Rik Dpysl4 Zfp418 Cyp2a22 Zfp758 Tnpo2 Ndufa10 Unc79
Dynlrb1 Ephb2 Zfp687 Gm15557 Usp12 Hdac6 Rep15 Slc39a7 Tes Hnrnpd Gfm1 Shcbp1 Mab21l2 Rptor Zfp804a Slc7a9 Otud7a Grb2 Dcaf4 Abca1 Pmel Tenm2 Tlcd4 Sgta Fkbp11
Rgs9bp Bcl2l11 Rbm48 Vstm5 Rnf41 Shank1 Tnfrsf11a Trak2 Scin Vwa5b1 Cyp2d34 Pdlim2 Rgs19 Agrp Herc4 Zfp444 Wfdc15b Cytip Thumpd3 Gpc3 Wdr18 Serpinb9b Ndufb5 2700049A03Rik Arid5b
Abtb1 Uchl5 Noa1 Zfp712 Slc28a1 Gbp9 Gpr50 Itga9 Slc7a11 Glipr2 Ppp2r2a Daam1 Atxn1l Or8b49 Grk5 Inhbc Unc80 Sae1 Obscn Ttc23 Inhca I0C0044D17Rik A130051J06Rik Ifrd1 Amer2
Haghl Fzd2 Tmed1 Csf2 BC016579 Pclaf Ripor1 Cnst Ica1 Rps6ka5 Ssu2 Ahsa2 Slc39a6 Tmem44 Il12a Rpl13 Zdbf2 Wdr95 Abi2 Atp6v0d1 Erh Ly6g Rpl8 P2ry1 Socs5
Hap1 Arvcf Cfap210 Themis Mycn Lce6a Fam13b Ncoa2 Atp2a2 Ilf3 Pik3r6 Slc25a47 Tcf4 Zdhhc17 Gbx2 Cpeb1 Kcnh1 Frrs1 Arhgap30 Ankrd48 Reep2 Or13c25 Braf Mat2a Htr6
Krtap6-2 Gm14393 Acadl Clec12a Alg11 Fsd1l Zfp512b Rai1 Or2t43 Slc25a19 Podn Nt5dc2 Stox2 Ntn4 Rft1 Ttc41 Laptm4b Alg6 Reep3 Sp7 Smad6 Pnisr Ifng Cxcl12 Nav2
